Organism: Homo sapiens
Source: KEA3, GTEx.coexp library
Content: genes co-expressed with the kinase across GTEx samples

Co-expressed genes (300):
RRP12, ZNF598, PSMA5, POLR3D, SEC61B, SNRPB, HEATR3, BFAR, MGAT1, BAX, CARS1, NOB1, PSMB2, YARS2, HNRNPAB, YTHDF2, COA4, PSME3, LLPH, SLC52A2, DPP3, INTS5, LRRC59, TARS1, SRM,
BYSL, DNAJC1, SPTY2D1, B3GALT6, WDR77, UCK2, EEF2KMT, SLC35B2, BAK1, EIF3B, UGGT1, UFD1, PES1, THOC6, BNIP1, GRWD1, GDI2, DOLK, ORMDL2, HNRNPF, GMPPB, TIGD5, CLN6, RSL1D1, EXOSC1,
RRS1, PSMA1, UFSP1, PPP4C, PDCD2, RAB5IF, TOMM22, IARS1, NIFK, SF3B5, SLC35E1, NOP2, REXO4, IFRD2, COA7, CYB561D2, RRP36, XRN2, TWNK, FAM120A, CNOT11, UTP14A, GSPT1, SNHG16, XPNPEP1,
BCL2L12, NOP16, LTBR, RPIA, EFTUD2, DPH2, POLR1A, METTL13, APRT, RARS1, URB2, SEC13, PPP1R14B, ZBTB42, HGH1, PBDC1, RPS2, SURF4, NOP9, SEC61A1, AEN, ATAD3A, WDR3, QTRT2, OSTC,
EIF4EBP1, METTL1, RRP1, PPAN, CYREN, DDX21, PRMT5, APEX1, UMPS, MTFP1, EIF4G1, FAM174C, HM13, MYDGF, TOMM40, WDR43, NOL6, WRAP53, PDF, PRPF4, ABCF2, CIAO1, CLPP, SRP72, G3BP1,
TNIP2, TRMT6, ABT1, TIGAR, NOP14, PNO1, MRPL3, RPP40, DIAPH1, MAK16, MPDU1, PDE12, CCT5, SPPL2A, GAR1, TRIAP1, DDX28, CLP1, GATC, YIF1A, ABCF1, EIF3A, M6PR, LMAN2, CDK4,
TMX1, WDR55, PUS3, BRMS1, MRPS12, CKAP4, NANP, C14orf119, LTV1, PWP2, CPSF2, STOML2, RPF2, APEX2, POLR1C, ZBED4, SLC25A51, SLC35A2, C8orf76, GPATCH4, CCT6A, JAGN1, TMED2, RRP9, SLC50A1,
DAP3, NME6, PUM3, MRPS16, ALG3, TRAF7, RPN1, DPAGT1, ENTPD7, TOR3A, VPS25, NCLN, NIP7, BLOC1S4, SCFD2, LSG1, DHX37, ALG1, LSM12, PPP1CA, FAM86C1P, GNL3, ALG2, IMP3, RFT1,
YKT6, CHAC2, PTRH2, PSMC4, MYBBP1A, NLE1, ARHGDIA, TSR1, ITPA, GNPNAT1, ABCE1, DDX54, DERL1, DKC1, BRI3, SLC35A4, CTSC, ZPR1, YARS1, WDR46, EIF1AD, HPS6, NPM3, DDOST, UTP20,
PHF5A, ZNF485, GNL3L, DPP9, PUS1, UTP15, ELOA, NOM1, NOA1, SEC24A, MRPS34, GARS1, PCBP1, WDR74, PRELID1, MRTO4, HDGF, ZDHHC24, EMG1, FTSJ1, NOL10, DDX49, GEMIN7, DCUN1D5, EIF4A1,
SLC30A6, PSMD9, DCAF13, GNL2, EIF3I, VTI1A, PLIN3, GPN1, TIMELESS, MLX, EIF2S2, TSPAN17, UTP3, METTL2A, PSMD13, TM9SF1, SRPRB, NOP10, SCAMP3, ATG101, SHMT2, CHPF2, P4HB, NSMAF, FLAD1,
HEATR1, POLG, NME2, GTPBP4, PSMA7, SSR2, PDCD11, NIPA2, VPS26C, CDV3, EIF5A, SSRP1, TMED9, PGAM5, E2F4, ADPGK, TIMM13, TRABD, IMP4, GART, PFAS, IGF2R, WDR4, PMM2, MARS2

Kinase: IRAK1 (interleukin 1 receptor associated kinase 1)
